# mitotic division septum assembly

Organism: Candida dubliniensis CD36
Source: Gene Ontology annotations
Aspect: biological process
Evidence codes: IEA electronic annotation

The assembly and arrangement of a septum that spans the plasma membrane interface between progeny cells following mitotic cytokinesis. The progeny cells that form a division septum are not able to exchange intracellular material.

Genes annotated directly (3):
- RGD1 (Rgd1p): acts upstream of or within, IEA
- CD36_06270 (uncharacterized protein): acts upstream of or within, IEA
- CD36_23140 (uncharacterized protein): acts upstream of or within, IEA

Further genes annotated to more specific terms (1):
GSC1

Identifier: GO:0140278
Parent terms: is a division septum assembly; is a mitotic cytokinetic process
Child terms with annotated genes: secondary cell septum biogenesis (1)
